# L-phenylalanine catabolic process

Organism: Gallus gallus
Source: Gene Ontology annotations
Aspect: biological process
Evidence codes: IBA biological aspect of ancestor; IEA electronic annotation

The chemical reactions and pathways resulting in the breakdown of L-phenylalanine.

Genes annotated directly (3):
- FAH (fumarylacetoacetate hydrolase): involved in, IBA; IEA
- HGD (homogentisate 1,2-dioxygenase): involved in, IEA; IBA
- PAH (phenylalanine hydroxylase): involved in, IEA; IBA

Identifier: GO:0006559
Synonyms: L-phenylalanine breakdown; L-phenylalanine catabolism; L-phenylalanine degradation
Parent terms: is a amino acid catabolic process; is a aromatic amino acid catabolic process; is a proteinogenic amino acid catabolic process
